Gene list: PMC5364060-NIHMS808256-supplement-supp table1.xlsx-ES Pathway Up - Genes-Protein Secretion
Species: Homo sapiens
Database: Enrichr library Rummagene signatures
Study: PMC5364060
Set type: gene sets mined from supplementary tables of open-access papers
Resource: https://rummagene.com/

Labelled up (41):
- ADAM10 (ADAM metallopeptidase domain 10)
- AP1G1 (adaptor related protein complex 1 subunit gamma 1)
- AP2B1 (adaptor related protein complex 2 subunit beta 1)
- AP2M1 (adaptor related protein complex 2 subunit mu 1)
- ARF1 (ARF GTPase 1)
- ARFGEF1 (ARF guanine nucleotide exchange factor 1)
- ARFIP1 (ARF interacting protein 1)
- ATP1A1 (ATPase Na+/K+ transporting subunit alpha 1)
- ATP6V1B1 (ATPase H+ transporting V1 subunit B1)
- CD63 (CD63 molecule)
- CLTC (clathrin heavy chain)
- COPE (coat protein complex I subunit epsilon)
- CTSC (cathepsin C)
- DNM1L (dynamin 1L)
- ERGIC3 (ERGIC and golgi 3)
- GALC (galactosylceramidase)
- GBF1 (golgi brefeldin A resistant guanine nucleotide exchange factor 1)
- GNAS (GNAS complex locus)
- GOLGA4 (golgin A4)
- GOSR2 (golgi SNAP receptor complex member 2)
- IGF2R (insulin like growth factor 2 receptor)
- KIF1B (kinesin family member 1B)
- KRT18 (keratin 18)
- LMAN1 (lectin, mannose binding 1)
- NAPG (NSF attachment protein gamma)
- OCRL (OCRL inositol polyphosphate-5-phosphatase)
- RER1 (retention in endoplasmic reticulum sorting receptor 1)
- RPS6KA3 (ribosomal protein S6 kinase A3)
- SEC24D (SEC24 homolog D, COPII component)
- SEC31A (SEC31 homolog A, COPII component)
- SNAP23 (synaptosome associated protein 23)
- SNX2 (sorting nexin 2)
- STAM (signal transducing adaptor molecule)
- STX16 (syntaxin 16)
- STX7 (syntaxin 7)
- TMED10 (transmembrane p24 trafficking protein 10)
- TOM1L1 (target of myb1 like 1 membrane trafficking protein)
- TPD52 (tumor protein D52)
- TSG101 (tumor susceptibility 101)
- VPS4B (vacuolar protein sorting 4 homolog B)
- ZW10 (zw10 kinetochore protein)
